Organism: Homo sapiens
Source: Harmonizome dataset GTEx Tissue-Specific Aging Signatures
Set type: tissue sample
Association: gene-tissue sample associations by differential expression of gene across tissue samples
Measurement: gene expression by RNA-seq

Increased expression (250):
DMKN, SLC6A15, PKIA, PLAG1, HFM1, LINC01018, LNCTAM34A, RBM11, BEX5, CRNDE, MYO15A, RADX, SEMA4F, SHOX2, EDA2R, GPR63, CA13, FANCE, HSD17B7, CDS1, FBXO2, PPIP5K1, CLGN, CEP78, TTYH2,
WDR17, OR52N4, CDHR3, SPACA6-AS1, L3MBTL4, DIRAS3, PLXNA3, GSAP, PHF19, E2F5, SNHG12, PM20D2, CFAP91, ACTR5, ATAD3B, STEAP2, RNF213-AS1, RBL1, ETV7, DDB2, LINC00954, MSANTD2, PCNX2, RAVER2, MTF2,
SRSF1, FAM161A, LRRC75B, ADAMTSL4, POLR3G, CEP164, XPNPEP3, SLC18B1, ELP1, HAUS5, RBM28, ZNF485, SCAI, TMEM221, TRMT13, MSTO1, SP140L, EFS, UBXN11, ZC3H8, TPD52, SMIM1, SNORD87, SUGT1, COA1,
WDR75, ARL10, MTHFD2L, PKMP3, NUP58, CUZD1, LINC00662, FXYD2, XYLB, HELLS, MIPOL1, MAPK15, KATNBL1, TRIM22, TTC23L, RPS6KA6, ANKS3, ZNF692, CXXC4, NAA25, TRIM25, TTC13, SLC25A37, MMS19, SLC22A5,
METAP1D, MALAT1, PRPF38A, NUP62CL, RCCD1, TMEM272, CEP72, CDKL2, UCKL1, CCNA2, SNORA63, ZNF841, TBC1D32, CHCHD7, ARHGAP19, FAM111A-DT, SPECC1-DT, HSPA4L, SPAG5, USP45, NAT9, MMAB, PRPF3, ARHGAP33, UTP6,
PAXBP1, AGAP6, SPATA18, ORC4, ACTR3B, TRMT1, COMTD1, BRIP1, CDAN1, CLDN18, SMC5, CDKN2A, SAXO4, ZNF678, ORC2, NUP35, ZNF138, NDUFAF6, GINS2, UBA5, RPRD1A, CHEK2, DDX55, AARS2, TYMS,
CCDC34, ENTR1, CPEB1, TEX9, AGK, RBM19, GFRA1, DNAH11, PHKA2, MCMDC2, TMEM161B, CASD1, CEP15, FCSK, ZNF528-AS1, EBPL, MREG, RUSC1-AS1, GATD1-DT, CLCN6, RNF43, RPS19, OVOS2P, TRPC3, ABCB6,
THOC1, QTRT1, RAD52, LIX1L-AS1, RBM12B, USP3-AS1, CPEB1-AS1, LINC02102, MIGA2, MIR9-2HG, FAM227B, TMCC2, IGSF8, PFKFB4, BTN3A2, KPNA5, PCID2, DTNB, ALG6, FSD1L, MDM4, PDCD5, DVL1, FOXO6, IQCB1,
COX10-DT, THUMPD2, CCSER1, PCBP1-AS1, SHMT1, KIAA1328, DCAF17, ATAD5, MRS2, ATXN2L, FBXW7, ZNF721, SNORA33, PRMT5-DT, CAPN10, CNTFR, SRSF2, SNORA4, CCDC85A, DDX56, DDX51, TVP23A, CCNT2, TAF4, FGFR4,
POLI, OLMALINC, IFT122, NPIPP1, PITPNM2, TBCD, RRN3P2, TRMT11, PARP16, LOC100129434, EIF2B5, UBA6, PRPF39, PRR33, C18orf54, SLC27A1, SRD5A1, PDE6C, MPP3, ZNF33B, ANKRD13D, PLA2G4B, TRMU, RABL2A, NAA16

Decreased expression (250):
CDYL2, RTN2, MIR142HG, ARHGAP24, KIF23, PDE4A, DDX24, SEZ6L2, PGBD5, FAT1, PAQR5, DKK3, KIAA2013, PRPF6, UBE2H, CACNG8, HSPA2, TMEM59L, EML2, SPARC, GRM7, ZNFX1, PLPP1, NFE2L1, TTC9,
REXO2, TMEM102, FAR2, SPOCK1, AFF2, DDAH1, OSGIN2, GSDME, ANTXR1, ANTXR2, PBLD, GRN, INSYN1, TRPV4, GPR37, JPH1, AMFR, BMI1, ADH5, GDNF, MICAL2, UBE2G1, DAZAP2, SH3BP4, TMEM86A,
KCTD11, BACE1, SPON1, THY1, NEXN, TMEM127, FAM32A, ACVR1, CHST2, COL12A1, AGAP1, RCAN3, CDC42EP3, FBN1, VPS18, CLIP3, HEXIM1, AVPR1A, TPP1, RRAGA, CDH13, PPP2CA, LMOD1, SLC12A2, MOAP1,
SNAP23, RIMS4, GPR161, RAB23, SEL1L, SYNC, TGFBR1, AP2M1, E2F3, ZNF275, ZNF134, CORO1C, PHETA2, MYO10, RUBCNL, PARVA, ATXN1L, FHL2, VCL, ZHX2, DCAF7, AAR2, FNDC1, UBB, SDF4,
ZFAND3, YPEL5, PLCL1, ALOX5, LUZP1, QPCT, PXDN, PRSS23, TMEM123, IGFBP2, RTF1, RIPK1, CD44, TNS1, GDE1, TMEM252, C6orf47, SLC16A1, DSTYK, BCAS3, PCBP1, AFAP1, CCNY, DERA, FYCO1,
CTDP1, COL4A2, NSMCE3, SETD7, BAG2, YAP1, SAMD14, COL4A1, ZDHHC7, TRIM26, G3BP2, FBXL7, EID2, AP2A1, PTPN11, CPPED1, ZBED1, ANO6, TAX1BP1, PITPNA, DUSP3, CDKL1, LINC01088, ITGA1, CHMP4B,
TANC2, ARHGAP1, ID1, ENTPD1, FLNC, MAP7, DYNC1H1, SDC3, LGI3, KCTD10, CYBA, TBCEL, TP53INP2, RASSF2, H1-0, TRADD, MYADM, C16orf54, HSPB8, PBRM1, ATP6V1E1, SERAC1, LRRC8D, SEMA3C, GREB1L,
EXT2, RTKN, C3orf70, ABRACL, VPS4B, NLGN4X, APOE, ACOT2, USP9X, KIRREL1, TWSG1, SHISA6, ITGB1, CPA3, KBTBD4, SVIL, MOXD1, TMEM115, MTPN, GYG2, GNA14, REST, CTSD, DCAF12L2, MMP28,
CCDC136, BMP8B, GJC1, B3GNT2, PITPNM1, CBX4, WFS1, PIP4K2A, RASL11B, PDCL, ARPC3, MAP1S, HR, SORBS1, DAG1, CNN2, DOCK1, LAPTM4A, DAB2IP, GPR162, HSPA4, DCBLD2, GPRIN1, LSM1, DHH,
YTHDF3, LRRC8A, PAM, EIF4G2, NCOA4, NLRX1, ADGRE5, RBM15B, AKT1S1, TRIP12, CRACD, ZYX, ZNRF3, TRIM32, PSEN1, TIMP2, ACAA2, KANK2, IMPACT, KANK1, RNF26, DPP6, SEPHS2, ZFHX2, NSG1

Set: GTEx Uterus 20-29 vs 60-69
aging signature described by "GTEx [Tissue] [Background Age] vs [Sample Age]" (Genotype Tissue Expression)
